microRNA set: Rsad1
Species: Mus musculus
Database: miEAA, miRTarBase mature

microRNAs (16):
mmu-miR-1195 mmu-miR-129-1-3p mmu-miR-129-2-3p mmu-miR-297b-3p mmu-miR-29a-3p mmu-miR-29b-3p mmu-miR-29c-3p mmu-miR-3089-5p mmu-miR-346-5p mmu-miR-3473c mmu-miR-466a-3p mmu-miR-466d-3p mmu-miR-466e-3p mmu-miR-466n-3p mmu-miR-467g mmu-miR-669m-3p
